# Hypogonadotropic hypogonadism without anosmia X-linked

Organism: Homo sapiens
Source: Enrichr library Rare Diseases AutoRIF ARCHS4 Predictions
Set type: genes associated with a disease
Resource: https://amp.pharm.mssm.edu/geneshot/

Genes (200):
SEPHS1, PSIP1, JADE1, GULP1, RPL39L, TRIM24, NKX1-2, DNMT3A, PELP1, HIP1, AIF1L, MSH2, ADGRL2, RP11-457D20.2, CRIPTO3, ANKRD18CP, CYP2S1, INHBB, SLC7A8, PCYT1B, PRR30, HOMER1, QSER1, AKAP1, ZIC3,
DLG5, MYH10, SLC2A3, SALL1, ENAH, BCAT1, FZD7, RP11-613H2.1, KDM4A, ARID3B, FBN3, ZSCAN10, YBX2, SALL2, LARGE2, OBSL1, CECR2, CRIPTO, ZIC2, SMARCC1, CNMD, CARHSP1, HES3, SLC16A1, SEMA6A,
SERBP1, FGFR1, NPM1, SALL4, ZDHHC19, HMGB3, NLGN4X, PFAS, KDM2B, IGF2BP1, SFPQ, PARP1, RIMS4, PTPRG, LRRK1, CTBP2, VCX3B, GPC4, TMEM132B, HNRNPA0, LARP7, CYP19A1, PIP, ZNF423, L1TD1,
LRRN1, IGSF9, PODXL, VRTN, GJA1, GPR78, JARID2, LIN28B, TENT5B, APELA, PHC1, TMEM63B, NECTIN3, VASH2, HNRNPA2B1, SINHCAF, RCOR2, DNMT3B, ANOS1, ADGRL1, DPPA4, AASS, GLDC, ADD2, ADAMTS7,
TRIM71, EIF3A, LAPTM4B, GRIK5, C13orf42, PSG1, DBN1, PLEKHG4B, NR6A1, DNAJB8, PPM1J, LRP6, MTA3, TDRP, CDC25A, CACHD1, MDN1, ADAMTS19, GOLGA6L7, TERF1, SPINDOC, NUCKS1, RP11-578F21.4, G3BP1, SOX13,
SNRPN, TET1, HNRNPM, MEX3B, NANOG, AKIRIN1, PCDH1, NASP, CLDN6, LOC102724560, ABHD12B, UGP2, IGF2BP3, CDYL, ZFP42, TEAD2, AGO2, DPYSL3, HNRNPD, RRAS2, WWC2, CLN8, PSAT1, ATXN3, FRAS1,
CCDC9, ZIC5, HHLA1, PLA2G3, PPM1B, HELLS, LONRF1, N4BP3, PALM3, PTPRS, TMEFF1, NLN, EPHA1, PHF13, XRCC5, GPR176, NKAIN1, VANGL2, TCF7L1, LIN28A, SFRP1, AK4, GARIN5B, RBPMS2, IPO5,
GABRB3, GLI2, MFGE8, DAG1, HNRNPA3P6, PAWR, PRDM14, POLR3G, SLC7A3, RP11-240B13.2, USP9X, USP44, RCC2, CD24, PHC1P1, SMO, SLC39A10, LARP1, ARMCX2, ZNF281, RND2, IDH1, CARM1, POU5F1, INHA
